Set: Hyperinsulinemic Hypoglycemia
Species: Homo sapiens
Database: Enrichr library GeDiPNet 2023
Set type: genes associated with a disease
Resource: http://gedipnet.bicnirrh.res.in/

Genes (27):
- ABCC8 (ATP binding cassette subfamily C member 8)
- APPL1 (adaptor protein, phosphotyrosine interacting with PH domain and leucine zipper 1)
- BLK (BLK proto-oncogene, Src family tyrosine kinase)
- CDKN1A (cyclin dependent kinase inhibitor 1A)
- CDKN1B (cyclin dependent kinase inhibitor 1B)
- CDKN2B (cyclin dependent kinase inhibitor 2B)
- CDKN2C (cyclin dependent kinase inhibitor 2C)
- CEL (carboxyl ester lipase)
- FOXA2 (forkhead box A2)
- GCK (glucokinase)
- GLUD1 (glutamate dehydrogenase 1)
- HADH (hydroxyacyl-CoA dehydrogenase)
- HNF1A (HNF1 homeobox A)
- HNF4A (hepatocyte nuclear factor 4 alpha)
- INS (insulin)
- INSR (insulin receptor)
- KCNJ11 (potassium inwardly rectifying channel subfamily J member 11)
- KLF11 (KLF transcription factor 11)
- MAFA (MAF bZIP transcription factor A)
- MEN1 (menin 1)
- MPI (mannose phosphate isomerase)
- NEUROD1 (neuronal differentiation 1)
- NSD1 (nuclear receptor binding SET domain protein 1)
- PAX4 (paired box 4)
- PDX1 (pancreatic and duodenal homeobox 1)
- SLC16A1 (solute carrier family 16 member 1)
- UCP2 (uncoupling protein 2)
